# negative regulation of leukocyte migration

Organism: Homo sapiens
Source: Harmonizome dataset GO Biological Process Annotations 2025
Set type: biological process
Association: gene-biological process associations from curated gene annotations
Measurement: association by literature curation

Any process that stops, prevents, or reduces the frequency, rate, or extent of leukocyte migration. (Gene Ontology, GO_0002686)

Genes (7):
- ADTRP (androgen dependent TFPI regulating protein)
- BMP5 (bone morphogenetic protein 5)
- CD300A (CD300a molecule)
- HMOX1 (heme oxygenase 1)
- HOXA7 (homeobox A7)
- SLAMF8 (SLAM family member 8)
- SLIT2 (slit guidance ligand 2)

Link: http://amigo.geneontology.org/amigo/term/GO:0002686
